Organism: Danio rerio
Source: Gene Ontology annotations
Aspect: biological process
Evidence codes: ISS sequence or structural similarity

Genes annotated directly (1):
- tefm: involved in, ISS

GO term: positive regulation of mitochondrial transcription
Any process that activates or increases the frequency, rate or extent of transcription occurring in the mitochondrion.
Identifier: GO:1903109
Synonyms: positive regulation of transcription from mitochondrial promoter; up regulation of mitochondrial transcription; up regulation of transcription from mitochondrial promoter; up-regulation of mitochondrial transcription; up-regulation of transcription from mitochondrial promoter; upregulation of mitochondrial transcription
Parent terms: is a positive regulation of DNA-templated transcription; is a regulation of mitochondrial transcription
Regulates: positively regulates mitochondrial transcription
